MP_ABNORMAL_FIBULA_MORPHOLOGY
Mus musculus, MSigDB 2026.2.Mm, Mammalian Phenotype Ontology

any structural anomaly of the lateral and smaller bone of the lower limb

Exact source: MP:0002187

Members (53):
- Adamts17 (ADAM metallopeptidase with thrombospondin type 1 motif 17)
- Aff3 (AF4/FMR2 family, member 3)
- Bmp5 (bone morphogenetic protein 5)
- Bpnt2 (3'(2'), 5'-bisphosphate nucleotidase 2)
- Ccn2 (cellular communication network factor 2)
- Col1a1 (collagen, type I, alpha 1)
- Col2a1 (collagen, type II, alpha 1)
- Cxxc5 (CXXC finger 5)
- Cyp27b1 (cytochrome P450, family 27, subfamily b, polypeptide 1)
- Evc2 (EvC ciliary complex subunit 2)
- Fbn2 (fibrillin 2)
- Fgf18 (fibroblast growth factor 18)
- Fgf9 (fibroblast growth factor 9)
- Fgfr3 (fibroblast growth factor receptor 3)
- Fmn1 (formin 1)
- Foxc1 (forkhead box C1)
- Fstl1 (follistatin-like 1)
- Gdf5 (growth differentiation factor 5)
- Gli2 (GLI-Kruppel family member GLI2)
- Gli3 (GLI-Kruppel family member GLI3)
- Gpc6 (glypican 6)
- Grem1 (gremlin 1, DAN family BMP antagonist)
- Hcfc2 (host cell factor C2)
- Hoxa11 (homeobox A11)
- Hoxa13 (homeobox A13)
- Hoxd12 (homeobox D12)
- Ift172 (intraflagellar transport 172)
- Ihh (Indian hedgehog)
- Il6st (interleukin 6 signal transducer)
- Lnpk (lunapark, ER junction formation factor)
- Lrrk1 (leucine-rich repeat kinase 1)
- Nabp2 (nucleic acid binding protein 2)
- Nppc (natriuretic peptide type C)
- Pcsk5 (proprotein convertase subtilisin/kexin type 5)
- Phex (phosphate regulating endopeptidase homolog, X-linked)
- Phospho1 (phosphatase, orphan 1)
- Pitx1 (paired-like homeodomain transcription factor 1)
- Prrx1 (paired related homeobox 1)
- Ror2 (receptor tyrosine kinase-like orphan receptor 2)
- Rspo2 (R-spondin 2)
- Ryk (receptor-like tyrosine kinase)
- Shh (sonic hedgehog signaling molecule)
- Sik3 (SIK family kinase 3)
- Smoc1 (SPARC related modular calcium binding 1)
- Smpd3 (sphingomyelin phosphodiesterase 3, neutral)
- Tbx3 (T-box 3)
- Tbx4 (T-box 4)
- Tent5a (terminal nucleotidyltransferase 5A)
- Vdr (vitamin D (1,25-dihydroxyvitamin D3) receptor)
- Vkorc1 (vitamin K epoxide reductase complex, subunit 1)
- Wnt7a (WNT family member 7A)
- Zbtb16 (zinc finger and BTB domain containing 16)
- Zmpste24 (zinc metallopeptidase, STE24)
